Organism: Danio rerio
Source: ZFIN single-gene phenotypes, by affected structure or process
Aspect: biological process

Genes whose perturbation gives this phenotype (1):
- mstnb (myostatin b): (process quality) mstnb<zf1027/zf1027> ZDB-PUB-160728-11

Further genes annotated to more specific terms (1):
etfa

Phenotype: regulation of lipid metabolic process
Any process that modulates the frequency, rate or extent of the chemical reactions and pathways involving lipids.
Identifier: GO:0019216
Synonyms: regulation of lipid metabolism
Parent terms: is a regulation of primary metabolic process
Regulates: regulates lipid metabolic process
Child terms with annotated genes: regulation of fatty acid metabolic process (1); regulation of lipid catabolic process (1)
